GO term: TORC1 complex
Species: Canis lupus familiaris
Database: Gene Ontology annotations
Description: A protein complex that contains at least TOR (target of rapamycin) and Raptor (regulatory-associated protein of TOR), or orthologs of, in complex with other signaling components. Mediates the phosphorylation and activation of S6K. In Saccharomyces, the complex contains Kog1p, Lst8p, Tco89p, and either Tor1p or Tor2p.
Identifier: GO:0031931
Synonyms: nutrient sensitive complex; rapamycin and nutrient-sensitive TOR complex; TOR complex 1; TORC 1 complex; TORC1
Parent terms: is a TOR complex
Aspect: cellular component
Evidence codes: IBA biological aspect of ancestor; IEA electronic annotation

Genes annotated directly (5):
- TTI1 (TELO2 interacting protein 1): part of, IEA
- MTOR (mechanistic target of rapamycin kinase): part of, IBA; IEA
- LARP1 (La ribonucleoprotein 1, translational regulator): colocalizes with, IEA
- MLST8 (MTOR associated protein, LST8 homolog): part of, IEA; IBA
- RPTOR (regulatory associated protein of MTOR complex 1): part of, IEA; IBA
